Organism: Homo sapiens
Source: Harmonizome dataset HMDB Metabolites of Enzymes
Set type: metabolite
Association: protein-metabolite associations by manual literature curation
Measurement: association by literature curation

Genes (34):
CETP, MOGAT3, CES1, CEL, CD36, PNLIPRP2, APOC3, MOGAT2, MTTP, LIPC, LIPF, APOA4, DGAT1, LIPG, APOE, SLC27A1, MGLL, PNPLA4, CPT2, APOB, PNLIPRP1, LPL, PNPLA3, PLB1, DGAT2,
P4HB, MOGAT1, CPT1A, APOA1, CPT1B, APOA5, LIPA, PNLIP, LIPE

Set: TG(20:3n6/18:4(6Z,9Z,12Z,15Z)/20:3n6)
Link: http://www.hmdb.ca/metabolites/HMDB53941
